neurotransmitter secretion
Caenorhabditis elegans, Gene Ontology annotations

The regulated release of neurotransmitter from the presynapse into the synaptic cleft via calcium-regulated exocytosis during synaptic transmission.

Identifier: GO:0007269
Synonyms: neurotransmitter release; neurotransmitter secretory pathway
Parent terms: is a neurotransmitter transport; is a establishment of localization in cell; is a signal release from synapse; part of chemical synaptic transmission
Child terms with annotated genes: acetylcholine secretion, neurotransmission (2); synaptic vesicle exocytosis (26); gamma-aminobutyric acid secretion, neurotransmission (1); peptide secretion, neurotransmission (1)
Aspect: biological process
Evidence codes: IBA biological aspect of ancestor; IEA electronic annotation; IMP mutant phenotype

Genes annotated directly (6):
- dnj-14 (J domain-containing protein): involved in, IMP PMID:24947438
- snn-1 (ATP-grasp domain-containing protein): involved in, IEA
- lin-7 (Protein lin-7 homolog): involved in, IBA
- unc-64 (Syntaxin-1A homolog): involved in, IMP PMID:1945043; IEA
- hipr-1 (Huntington interacting protein related 1): involved in, IMP PMID:17928447
- pkc-1 (Protein kinase C;Protein kinase C-like 1B): involved in, IMP PMID:17128266

Further genes annotated to more specific terms (29):
- aex-4 (t-SNARE protein aex-4)
- best-1 (Bestrophin homolog 1)
- cla-1 (Protein clarinet)
- cpx-1 (Putative complexin-1)
- DH11.5 (C2 domain-containing protein)
- dhhc-14 (Palmitoyltransferase)
- egl-21 (Carboxypeptidase E)
- fat-3 (Delta(6)-fatty-acid desaturase fat-3;Fatty acid desaturase domain-containing protein)
- mfsd-6 (Major facilitator superfamily associated domain-containing protein)
- rab-10 (Ras-related protein Rab-10)
- rab-5 (small monomeric GTPase)
- rbf-1 (Rabphilin-1)
- ric-4 (Synaptosomal-associated protein)
- ric-7 (CRAL-TRIO domain-containing protein;DUF1336 domain-containing protein;uncharacterized protein)
- snap-29 (Soluble NSF attachment protein 29)
- snb-1 (Synaptobrevin-1)
- snpn-1 (SNAPIN protein homolog)
- snt-1 (C2 domain-containing protein;Synaptotagmin-1)
- snt-2 (Synaptotagmin 2)
- snt-3 (C2 domain-containing protein)
- snt-4 (C2 domain-containing protein)
- snt-5 (C2 domain-containing protein)
- snt-6 (C2 domain-containing protein)
- T27E4.1 (C2 domain-containing protein)
- unc-10 (Rab-3-interacting molecule unc-10)
- unc-13 (Phorbol ester/diacylglycerol-binding protein unc-13;Protein kinase C)
- unc-18 (Acetylcholine regulator unc-18)
- unc-31 (Calcium-dependent secretion activator)
- uncp-18 (Syntaxin-binding protein 1)
